Sulfinpyrazone
Homo sapiens, Harmonizome dataset DrugBank Drug Targets

A pyrazolidine that has formula C23H20N2O3S. (Chemical Entities of Biological Interest Ontology, CHEBI_9342)

Link: http://www.drugbank.ca/drugs/DB01138
Set type: drug
Association: protein-drug associations by manual literature curation
Measurement: association by literature curation

Genes (8):
ABCC1, ABCC5, ABCC4, ABCC3, ABCC2, FABP2, ABCC6, CYP2B6
